microRNA set: ACUGUGU
Species: Homo sapiens
Database: miEAA, miRBase Seed family mature

microRNAs (1):
hsa-miR-892a
